Gene set: Complete Trisomy 18 Syndrome
Species: Homo sapiens
Database: Harmonizome dataset DisGeNET Gene-Disease Associations
Link: https://www.disgenet.org/browser/0/1/0/C0152096
Set type: disease
Association: gene-disease associations curated from genetic association studies
Measurement: genetic association by data aggregation from genome-wide association and other genetic association studies

Genes (43):
- ADAM12 (ADAM metallopeptidase domain 12)
- AFP (alpha fetoprotein)
- ANPEP (alanyl aminopeptidase, membrane)
- APCDD1 (APC down-regulated 1)
- APOA1 (apolipoprotein A1)
- APOE (apolipoprotein E)
- BCL2 (BCL2 apoptosis regulator)
- BCL6 (BCL6 transcription repressor)
- BIRC3 (baculoviral IAP repeat containing 3)
- CD200 (CD200 molecule)
- CD38 (CD38 molecule)
- CDC25C (cell division cycle 25C)
- CGA (glycoprotein hormones, alpha polypeptide)
- CGB3 (chorionic gonadotropin subunit beta 3)
- CGB5 (chorionic gonadotropin subunit beta 5)
- CGB8 (chorionic gonadotropin subunit beta 8)
- CHD7 (chromodomain helicase DNA binding protein 7)
- CKAP2 (cytoskeleton associated protein 2)
- CNDP2 (carnosine dipeptidase 2)
- DCC (DCC netrin 1 receptor)
- FPR1 (formyl peptide receptor 1)
- FUT1 (fucosyltransferase 1 (H blood group))
- GH1 (growth hormone 1)
- GHR (growth hormone receptor)
- IGH (immunoglobulin heavy locus)
- KCNMA1 (potassium calcium-activated channel subfamily M alpha 1)
- LGALS13 (galectin 13)
- MALT1 (MALT1 paracaspase)
- MTHFR (methylenetetrahydrofolate reductase)
- MYC (MYC proto-oncogene, bHLH transcription factor)
- NEUROD2 (neuronal differentiation 2)
- NOTCH1 (notch receptor 1)
- PAEP (progestagen associated endometrial protein)
- PAPPA (pappalysin 1)
- PGF (placental growth factor)
- RETN (resistin)
- RPL17 (ribosomal protein L17)
- SERPINB2 (serpin family B member 2)
- SERPINB5 (serpin family B member 5)
- TP53 (tumor protein p53)
- TTC3 (tetratricopeptide repeat domain 3)
- VAPA (VAMP associated protein A)
- ZFY (zinc finger protein Y-linked)
